GO term: protein localization to organelle
Species: Caenorhabditis elegans
Database: Gene Ontology annotations
Description: A process in which a protein is transported to, or maintained in, a location within an organelle.
Identifier: GO:0033365
Synonyms: protein localisation to organelle; protein localization in organelle
Parent terms: is a intracellular protein localization
Child terms with annotated genes: protein localization to Golgi apparatus (5); protein localization to chromosome (24); protein localization to nucleus (59); protein localization to endosome (4); protein localization to cytoskeleton (10); protein transmembrane import into intracellular organelle (29); protein insertion into ER membrane (13); protein localization to cilium (33); ubiquitin-dependent endocytosis (1); protein localization to mitochondrion (31); protein localization to endoplasmic reticulum (5); maintenance of protein localization in organelle (11); protein localization to peroxisome (12); protein localization to vacuole (15); protein localization to lipid droplet (2)
Aspect: biological process
Evidence codes: IMP mutant phenotype

Genes annotated directly (6):
- rsa-2 (Regulator of spindle assembly protein 2): involved in, IMP PMID:17218259
- rack-1 (Small ribosomal subunit protein RACK1): involved in, IMP PMID:19158384
- spd-5 (Spindle-defective protein 5): involved in, IMP PMID:17218259
- pph-5 (Serine/threonine specific protein phosphatases domain-containing protein;Serine/threonine-protein phosphatase 5): involved in, IMP PMID:21878498
- rsa-1 (Serine/threonine-protein phosphatase 2A regulatory subunit rsa-1): involved in, IMP PMID:17218259
- alx-1 (Apoptosis-linked gene 2-interacting protein X 1): involved in, IMP PMID:17997305

Further genes annotated to more specific terms (210):
aak-1, aak-2, akir-1, apd-3, arl-13, arl-5, arl-6, asna-1, atx-2, bbs-1, bbs-4, bbs-8, bcs-1, bet-1, bub-1, bub-3, C32D5.11, C34C12.8, C37C3.12, ccdc-47, ccep-290, CD4.11, cdc-48.2, cee-1, cox-18,
cus-2, czw-1, daf-10, daf-16, daf-18, daf-2, daf-25, daf-28, dct-14, dkf-2, dnj-21, dpy-23, ebp-1, ebp-2, ebp-3, ego-2, emc-1, emc-2, emc-3, emc-5, emc-6, erd-2.1, erd-2.2, F10D7.5, F23F1.5,
F25H2.4, F32B4.2, F42A6.6, F45F2.10, F45G2.8, F48E8.4, F53A3.7, F53B2.5, F56B3.11, fem-3, fhip-1, ftt-2, gop-3, grdn-1, haf-1, ham-1, hcp-3, hgrs-1, ifa-1, ifa-3, ifa-4, ifb-1, ifb-2, ifc-1, ifc-2,
ifd-1, ifd-2, ifp-1, ift-139, ift-20, ifta-1, ima-1, ima-2, ima-3, imb-1, imb-2, imb-3, immp-1, immp-2, K07C11.10, K10B2.4, klp-7, knl-1, knl-3, kpc-1, ldb-1, lin-10, lin-56, lmn-1, lonp-2,
lpin-1, mapk-15, melo-1, mks-2, mks-5, mks-6, mksr-1, mksr-2, mlt-4, mon-2, mppa-1, mppb-1, mrg-1, mtx-1, mtx-2, mua-6, mys-1, mys-2, ndc-80, nphp-2, nphp-4, npp-1, npp-10, npp-11, npp-13,
npp-14, npp-15, npp-16, npp-19, npp-2, npp-20, npp-3, npp-4, npp-5, npp-6, npp-7, npp-8, odr-1, odr-4, odr-8, oma-1, oma-2, osm-12, oxa-1, paqr-3, par-5, prx-1, prx-10, prx-12, prx-13,
prx-14, prx-19, prx-2, prx-3, prx-5, prx-6, rab-7, ran-1, ran-4, rei-1, rer-1, rmh-1, rmif-2, rod-1, romo-1, rpi-2, sand-1, scpl-4, sir-2.1, sma-6, smo-1, sop-2, spdl-1, stam-1, T03F1.12,
T28D6.4, tax-6, tfg-1, timm-17B.1, timm-17B.2, timm-23, tin-44, tmem-107, tomm-20, tomm-22, tomm-40, tomm-7, tomm-70, tram-1, tsr-1, tub-1, ubc-19, ucr-1, unc-101, unc-83, vps-15, vps-22, vps-25, vps-28, vps-36,
vps-37, vps-41, vps-8, wrb-1, Y105E8A.2, Y43F8C.7, Y54E10BR.2, Y62E10A.20, Y94A7B.11, zwl-1
